GO term: cell differentiation in hindbrain
Species: Xenopus laevis
Database: Gene Ontology annotations
Description: The process in which relatively unspecialized cells acquire specialized structural and/or functional features that characterize the mature cells of the hindbrain. Differentiation includes the processes involved in commitment of a cell to a specific fate.
Identifier: GO:0021533
Parent terms: is a cell differentiation; part of hindbrain development
Child terms with annotated genes: cerebellar Purkinje cell differentiation (2)
Aspect: biological process
Evidence codes: IDA direct assay

Genes annotated directly (1):
- fgf2.L (fibroblast growth factor 2 L homeolog): acts upstream of or within, IDA PMID:8582276

Further genes annotated to more specific terms (2):
- lhx1.L (LIM homeobox 1 L homeolog)
- agtpbp1.L (ATP/GTP binding carboxypeptidase 1 L homeolog)
